Compound: PD231223
Species: Homo sapiens
Database: Probes & Drugs

Targets (7):
- CYP3A4 (cytochrome P450 family 3 subfamily A member 4): biochemical pActivity 5.6
- MEN1 (menin 1): biochemical pActivity 4.4
- KMT2A (lysine methyltransferase 2A): biochemical pActivity 4.4
- ALDH1A1 (aldehyde dehydrogenase 1 family member A1): biochemical pActivity 4.55
- KDM4E (lysine demethylase 4E): biochemical pActivity 5.15
- CYP2C9 (cytochrome P450 family 2 subfamily C member 9): biochemical pActivity 5.35
- HPGD (15-hydroxyprostaglandin dehydrogenase): biochemical pActivity 4.7
